Vigna unguiculata: curated Gene Ontology annotations
Source: UniProt-GOA
Evidence codes: IDA direct assay; ISS sequence or structural similarity

cytochrome-c oxidase activity (molecular function, GO:0004129)
- COX2 (Cytochrome c oxidase subunit 2, mitochondrial): enables, ISS

leghemoglobin reductase [NAD(P)H] activity (molecular function, GO:0015043)
- FLBR (Leghemoglobin reductase): enables, IDA PMID:10729615

mitochondrial inner membrane (cellular component, GO:0005743)
- COX2: located in, ISS

nucleus (cellular component, GO:0005634)
- LBII (Leghemoglobin-2): located in, ISS
- LBI (Leghemoglobin-1): located in, ISS
